GO term: late endosome to vacuole transport via multivesicular body sorting pathway
Species: Schizosaccharomyces pombe
Database: Gene Ontology annotations
Description: The directed movement of substances from endosomes to vacuoles by a pathway in which molecules are sorted into multivesicular bodies, which then fuse with the vacuole.
Identifier: GO:0032511
Synonyms: endosome to vacuole transport via MVB sorting pathway
Parent terms: is a endosome transport via multivesicular body sorting pathway; is a late endosome to vacuole transport
Child terms with annotated genes: protein transport to vacuole involved in ubiquitin-dependent protein catabolic process via the multivesicular body sorting pathway (17)
Aspect: biological process
Evidence codes: EXP inferred from experiment; IBA biological aspect of ancestor; IEA electronic annotation; ISO sequence orthology

Genes annotated directly (7):
- did2 (ESCRT III complex subunit Did2): involved in, ISO
- sst2 (AMSH-like ubiquitin-specific protease): involved in, EXP PMID:24787148; IBA
- vps20 (ESCRT-III subunit protein VPS20): involved in, IBA
- vps32 (ESCRT-III subunit protein Vps32): involved in, IBA
- vps55 (protein Vps55): involved in, ISO
- vps60 (sorting protein Vps60): involved in, ISO; IBA
- vta1 (Vts1 family protein): involved in, IEA; IBA

Further genes annotated to more specific terms (14):
- tre1 (Transferrin receptor-like protease Tre1)
- sst6 (ESCRT I complex subunit Vps23)
- vps28 (ESCRT-I subunit protein VPS28)
- vps36 (ESCRT-II subunit protein VPS36)
- hse1 (ESCRT-0 subunit protein HSE1)
- sst4 (ESCRT 0 complex subunit sst4)
- vps25 (ESCRT-II subunit protein VPS25)
- ist1 (MVB sorting pathway protein)
- dot2 (ESCRT-II subunit protein Dot2)
- vps24 (ESCRT-III subunit protein VPS24)
- did4 (ESCRT-III subunit protein DID4)
- vps4 (AAA family ATPase Vps4)
- ear1 (SPRY domain membrane protein, specificity factor required for ubiquitination Ear1)
- bro1 (vacuolar protein-sorting protein)
